Relations of Homo sapiens IL1A in MSigDB transcription factor motif sets, through Pathway Commons

IL1A has its expression controlled by NR3C1; RELA [PMID 34520756].